carbohydrate transmembrane transporter activity
Gallus gallus, Gene Ontology annotations

Enables the transfer of carbohydrate from one side of a membrane to the other.

Identifier: GO:0015144
Parent terms: is a transmembrane transporter activity
Child terms with annotated genes: carbohydrate:monoatomic cation symporter activity (10); oligosaccharide transmembrane transporter activity (4); glycerol transmembrane transporter activity (6); sugar transmembrane transporter activity (25)
Aspect: molecular function
Evidence codes: IEA electronic annotation

Genes annotated directly (1):
- TMEM144 (transmembrane protein 144): enables, IEA

Further genes annotated to more specific terms (33):
AQP7 A0A8V0X5D3 AQP1 AQP11 SLC2A1 SLC5A10 SLC2A11 SLC2A11L1 SLC2A9L SLC5A3 SLC2A2 A0A8V0ZCX9 SLC2A9 SLC2A8 SLC5A1 SLC2A11L5 LOC769554 SLC45A3 AQP10 SLC45A1 LOC101751878 SLC2A11L4 AQP3 SLC45A4 FDFT1
SLC5A9 SLC2A12 LOC112530906 SLC2A5 AQP2 SLC2A14 SLC23A1 SLC45A2
